# 2-5 finger cutaneous syndactyly

Organism: Homo sapiens
Source: Human Phenotype Ontology gene annotations

A soft tissue continuity in the anteroposterior axis between the second to the fifth fingers that extends distally to at least the level of the proximal interphalangeal joints.

Genes with this phenotype in their diseases (4):
- CHUK (component of inhibitor of nuclear factor kappa B kinase complex): Bartsocas-Papas syndrome 2 (OMIM:619339, 1/1)
- NSDHL (NAD(P) dependent 3-beta-hydroxysteroid dehydrogenase NSDHL): CHILD syndrome (OMIM:308050, 1/1)
- RTTN (rotatin): Microcephalic cortical malformations-short stature due to RTTN deficiency (ORPHA:468631, occasional)
- TWIST1 (twist family bHLH transcription factor 1): Sweeney-Cox syndrome (OMIM:617746, 1/2)

Identifier: HP:0005650
Synonyms: Cutaneous syndactyly between fingers 2 and 5; Webbed 2nd-5th fingers
Parent terms: is a Cutaneous finger syndactyly
